# abnormal macrophage apoptosis

Organism: Mus musculus
Source: Mouse Genome Informatics, Mammalian Phenotype annotations of single-gene genotypes

excessive or absent cell death in macrophages

Genes whose perturbation gives this phenotype (1):
- Gsdmd (gasdermin D): Gsdmd<em1Fcw>/Gsdmd<em2Fcw> PMID:26375003; Gsdmd<em3Fcw>/Gsdmd<em3Fcw> PMID:26375003; Gsdmd<em4Fcw>/Gsdmd<em4Fcw>

Further genes annotated to more specific terms (23):
Aim2 Camk2g Casp4 Ddit3 Ero1a Fas Fos Il36g Lgals3 Ly96 Mefv Mmd Muc5b Nlrp1a Pctp Peli2 Pi4ka Plekho2 Prkce Slc29a3 Ticam1 Tlr4 Trem2

Identifier: MP:0011073
Parent terms: is a abnormal apoptosis; is a abnormal macrophage physiology
Child terms with annotated genes: increased macrophage apoptosis (11); decreased macrophage apoptosis (12)
